# PMC3241690__F7

Organism: Homo sapiens
Source: Harmonizome dataset PFOCR Pathway Figure Associations 2023
Set type: pathway

Crosstalk between Nuclear Factor I-C and Transforming Growth FactorB1 Signaling Regulates Odontoblast Differentiation and Homeostasis (Pathway Figure Optical Character Recognition, )

Genes (7):
- TGFB1 (transforming growth factor beta 1)
- SMURF2 (SMAD specific E3 ubiquitin protein ligase 2)
- SMURF1 (SMAD specific E3 ubiquitin protein ligase 1)
- SMAD4 (SMAD family member 4)
- SMAD2 (SMAD family member 2)
- NFIC (nuclear factor I C)
- SMAD3 (SMAD family member 3)

Study: PMC3241690
Link: https://pfocr.wikipathways.org/figures/PMC3241690__F7.html
